Gene set: Disproportionate tall stature
Species: Homo sapiens
Database: Enrichr library DisGeNET
Set type: genes associated with a disease
Resource: https://www.disgenet.org

Genes (15):
- MED12 (mediator complex subunit 12)
- ZDHHC9 (zDHHC palmitoyltransferase 9)
- PTEN (phosphatase and tensin homolog)
- FBN1 (fibrillin 1)
- PLOD1 (procollagen-lysine,2-oxoglutarate 5-dioxygenase 1)
- ZNF469 (zinc finger protein 469)
- HPGD (15-hydroxyprostaglandin dehydrogenase)
- COL2A1 (collagen type II alpha 1 chain)
- UPF3B (UPF3B regulator of nonsense mediated mRNA decay)
- ATP6V1E1 (ATPase H+ transporting V1 subunit E1)
- CBS (cystathionine beta-synthase)
- AKT1 (AKT serine/threonine kinase 1)
- FBN2 (fibrillin 2)
- SKI (SKI proto-oncogene)
- RET (ret proto-oncogene)
